Transcription factor: ALX1 (ALX homeobox 1)
Species: Homo sapiens
Database: ChEA3 tissue library, heart
Content: genes co-expressed with the factor in samples of this tissue

Co-expressed genes (299):
STOX1, LYPD6, CTTNBP2, EPHB2, BMPER, LEF1, LIX1, AFF2, LAMA1, ZBTB39, RP11-175P13.3, MEIS1, CSRP2, NETO1, ZC4H2, GPR19, LRRC4, CDCA7, HIC2, RFC5, PLPPR4, GGT3P, COL2A1, PAQR8, KDM6A,
ZNF608, GINS1, PRIM1, AMER3, CCNJ, NRP2, CIT, ACP3, FBXO5, ZMYM3, TTLL4, CSNK2A2, ABCB11, SYT10, C1orf226, EZH2, BTF3L4, RRM2, PLPPR5, FOLR1, CBX5, CBLN2, FAM89A, CLCN5, SINHCAF,
SLC6A2, RFWD3, UGT3A1, NOS1AP, NEMP1, POLE, SALL1, ARHGAP42, TENM4, SLC2A3, SENP1, FADS1, MCM10, CDC25A, NKX3-1, BCL9, ISL1, PAICS, MINAR1, DCLRE1B, THPO, ZFHX2, FANCD2, SPOCK3, DTL,
ZNF92, HMGA2, SKA1, CDC6, SDK2, P3H2, GLI3, SIAH3, TAC3, NUCLEOLINP1, DDIAS, RP11-501C14.7, TRIM71, TMEM97, CHEK1, GGT2P, HASPIN, DUSP6, RBBP8, MEX3A, SCML2, NLGN3, CEP72, RAD51AP1, TIMELESS,
RPL6, JAG1, CCDC138, KDM1A, SLC35B4, LGR4, UGT3A2, HUNK, HACD3, NCAPH, NUP50, ESPL1, SPDL1, LYPD6B, RFC3, SGPL1, VANGL2, TDRP, MSI1, ZNF93, KIF4A, SRSF2, KRT18, SPATA46, GLI2,
CPSF6, NONO, TMEM169, CHRNA3, AMHR2, DGKI, ELAPOR2, CCDC34, GINS2, SCN11A, KIF24, SFPQ, CHST11, PBX3, WNT5A, SMC3, FSHR, LRRTM1, SAP130, DUSP12, RP11-615I2.3, NINL, LRP1B, FERMT1, ZNF334,
NEO1, SMARCD1, H2AZ1, TBL1Y, ALG8, RNFT2, NTF4, SOX11, SLBP, PLCH1, HELLS, SLC16A9, ZBBX, ATP6V0A2, TET3, BRIP1, CSE1L, CDC25C, CTSV, PLAGL2, DRC2, ZIK1, MASTL, HS3ST5, DEPDC1B,
SRSF7, USP42, RAN, ACVR2B, AUNIP, ZNF732, LSM12P1, ZNF195, ALDH7A1, POLD3, INAVA, KIF18A, KCNC3, ZNF473, INSM1, ADCY10, CELSR3, HJURP, SRSF3, CFC1, MACROH2A2, TCERG1, SEPTIN3, BORA, GYG2,
NXPH2, POGK, GGA2, EXO1, ADAMTS20, RPS6P25, SKP2, E2F5, LRRC63, STIL, BMP2, TACR3, RP11-1035H13.3, PABPC1P1, ZNF695, PPAT, BNIP3P27, CCDC77, CTCF, SP1, RPS3AP43, HAPLN4, SHROOM2, DDX11, WDR86,
GPR50, FAM234B, PSTPIP2, TRIM24, SOHLH2, ZNF124, RBM12, CYB5D1, ZNF43, CCNB2, NELL2, NUP155, IGF2BP2, SLC4A8, ZNF689, CRYGN, LRRC55, KRT8, JAKMIP2, PSTK, HCN1, MSH6, XRCC5, NR6A1, STK26,
KEL, MTF2, SLC6A16, SPMIP5, TMEM88, PPP1R10, ELOVL6, INTS6L, SIMC1, LRIG3, BRAP, MCM8, AC009014.3, RPS3AP34, NPM1, ACP4, RUBCNL, ARSDP1, MCM6, PHF6, CPAP, RPL36AP15, FAT3, ZNF280B, CELF1,
TBX4, CCT2, KIAA0319, FANCI, ENPP7P5, ZNF730, URB2, CFAP263, ATP1B2, TTI1, ARID2, PAQR6, NID2, CPSF3, TP53I11, FANCA, DBF4, ACTL8, FGFBP3, E2F3, TOX3, NKAIN1, APEX1, AAAS
